AZF1 (Saccharomyces cerevisiae): relations recorded in curated interaction databases

AZF1 interacts with CCR4 (BioGRID) [PMID 29158339]; NET1 (IntAct) [PMID 21179020]; PKP2 (BioGRID) [PMID 16319894]; PTK2 (BioGRID) [PMID 16319894]; SSA1 (IntAct) [PMID 19536198]; TPK1 (BioGRID) [PMID 16319894].